Organism: Mus musculus
Source: RegNetwork

Targets (7):
App, Trp53, Enah, P2rx2, Prnp, Rasd1, Aplp1

Regulator: Apbb1 (amyloid beta precursor protein binding family B member 1)
